GO term: response to copper ion
Species: Gallus gallus
Database: Gene Ontology annotations
Description: Any process that results in a change in state or activity of a cell or an organism (in terms of movement, secretion, enzyme production, gene expression, etc.) as a result of a copper ion stimulus.
Identifier: GO:0046688
Synonyms: response to copper
Parent terms: is a response to metal ion
Child terms with annotated genes: cellular response to copper ion (8); stress response to copper ion (4)
Aspect: biological process
Evidence codes: IEA electronic annotation

Genes annotated directly (3):
- ATP7A (ATPase, Cu++ transporting, alpha polypeptide): involved in, IEA
- ATP7B (ATPase copper transporting beta): involved in, IEA
- LOXL2 (lysyl oxidase like 2): involved in, IEA

Further genes annotated to more specific terms (8):
A0A8V0XAB0 AQP2 PRNP PARK7 MT3 AQP1 MT4 HSF1
